Relations of Homo sapiens LSMEM2 in curated interaction databases, through Pathway Commons

LSMEM2 interacts with ADAM22 (BioGRID) [PMID 33961781]; ADGRL1 (BioGRID) [PMID 33961781]; ALG5 (BioGRID) [PMID 33961781]; ANLN (BioGRID) [PMID 31586073]; APP (BioGRID) [PMID 21832049]; ARMC8 (BioGRID) [PMID 33961781]; CD72 (IntAct/BioGRID) [PMID 32296183]; CLDN7 (IntAct/BioGRID) [PMID 32296183]; CLEC12B (IntAct/BioGRID) [PMID 32296183]; CTXN3 (IntAct/BioGRID) [PMID 32296183]; CXCL9 (IntAct/BioGRID) [PMID 32296183]; DDR1 (BioGRID) [PMID 33961781]; EMP1 (IntAct/BioGRID) [PMID 32296183]; ENPP4 (BioGRID) [PMID 33961781]; ERN1 (BioGRID) [PMID 33961781]; FAM131B (BioGRID) [PMID 33961781]; GIMAP5 (IntAct/BioGRID) [PMID 25416956, 32296183]; GRAMD1A (BioGRID) [PMID 33961781]; GRAMD1B (BioGRID) [PMID 33961781]; HSPA2 (BioGRID) [PMID 33961781]; HSPA5 (BioGRID) [PMID 33961781]; IST1 (BioGRID) [PMID 33961781]; ITFG1 (BioGRID) [PMID 33961781]; KLRC1 (IntAct/BioGRID) [PMID 32296183]; LMAN2L (BioGRID) [PMID 33961781].
LSMEM2 interacts with LMBR1 (BioGRID) [PMID 33961781]; LSMEM1 (IntAct/BioGRID) [PMID 25416956, 32296183]; LSR (BioGRID) [PMID 33961781]; MOSPD2 (BioGRID) [PMID 33961781]; PCDH17 (BioGRID) [PMID 33961781]; PKD2 (BioGRID) [PMID 33961781]; PLD3 (BioGRID) [PMID 33961781]; PLN (IntAct/BioGRID) [PMID 32296183]; RNF149 (BioGRID) [PMID 33961781]; SEC22A (IntAct/BioGRID) [PMID 32296183]; SFTPC (IntAct/BioGRID) [PMID 32296183]; SGTA (IntAct/BioGRID) [PMID 32296183]; SMIM3 (IntAct/BioGRID) [PMID 32296183]; SPACA1 (IntAct/BioGRID) [PMID 32296183]; SPG21 (IntAct/BioGRID) [PMID 32296183]; STAG1 (BioGRID) [PMID 31010829]; STX3 (BioGRID) [PMID 33961781]; STX7 (IntAct/BioGRID) [PMID 32296183, 33961781]; THEM6 (BioGRID) [PMID 33961781]; TMEM131L (BioGRID) [PMID 33961781]; TMEM143 (IntAct/BioGRID) [PMID 32296183]; TMEM218 (IntAct/BioGRID) [PMID 32296183]; VAMP4 (BioGRID) [PMID 33961781]; WAPL (BioGRID) [PMID 31010829]; XPNPEP3 (BioGRID) [PMID 33961781].